Organism: Homo sapiens
Source: Harmonizome dataset HMDB Metabolites of Enzymes
Set type: metabolite
Association: protein-metabolite associations by manual literature curation
Measurement: association by literature curation

Genes (30):
- CES1 (carboxylesterase 1)
- MOGAT2 (monoacylglycerol O-acyltransferase 2)
- CPT2 (carnitine palmitoyltransferase 2)
- PLB1 (phospholipase B1)
- CEL (carboxyl ester lipase)
- MGLL (monoglyceride lipase)
- CPT1B (carnitine palmitoyltransferase 1B)
- LIPC (lipase C, hepatic type)
- PNPLA2 (patatin like domain 2, triacylglycerol lipase)
- PNLIPRP1 (pancreatic lipase related protein 1)
- PNLIPRP3 (pancreatic lipase related protein 3)
- MOGAT3 (monoacylglycerol O-acyltransferase 3)
- LIPE (lipase E, hormone sensitive type)
- LIPG (lipase G, endothelial type)
- MTTP (microsomal triglyceride transfer protein)
- PNPLA3 (patatin like domain 3, 1-acylglycerol-3-phosphate O-acyltransferase)
- PLIN4 (perilipin 4)
- MOGAT1 (monoacylglycerol O-acyltransferase 1)
- APOC2 (apolipoprotein C2)
- GPAT3 (glycerol-3-phosphate acyltransferase 3)
- PNLIPRP2 (pancreatic lipase related protein 2 (gene/pseudogene))
- CPT1A (carnitine palmitoyltransferase 1A)
- LPL (lipoprotein lipase)
- P4HB (prolyl 4-hydroxylase subunit beta)
- LIPF (lipase F, gastric type)
- DGAT1 (diacylglycerol O-acyltransferase 1)
- LIPA (lipase A, lysosomal acid type)
- PNLIP (pancreatic lipase)
- DGAT2 (diacylglycerol O-acyltransferase 2)
- PNPLA4 (patatin like domain 4, phospholipase and triacylglycerol lipase)

Gene set: TG(20:0/20:1(11Z)/20:1(11Z))[iso3]
Link: http://www.hmdb.ca/metabolites/HMDB05418
